PMC10119310-41598 2023 33059 MOESM4 ESM.xlsx-KEGG-geneset-MAPK9 MAPK9
Homo sapiens, Enrichr library Rummagene kinases

Study: PMC10119310
Set type: gene sets mined from supplementary tables of open-access papers
Resource: https://rummagene.com/

Genes (122):
ACTC1 ADCY8 ADCY9 AGA AKR1C1 AKR1C2 AKR1C3 AKR1C4 ALDH3A2 AOX1 ARPC5L ATP6V1B2 C3 CALML3 CCND1 CD6 CD8A CDC20 CDH1 CKMT2 CLDN23 CRKL CSF2RB CSH1 CSH2
CSHL1 CYCS CYP4A11 CYP4A22 DDX39B DUSP4 EXOSC10 FGF3 GGT5 GH1 GH2 GLI3 GNAI1 GSK3B HLA-DRB1 HLA-DRB3 HLA-DRB4 HLA-DRB5 HRAS HSP90AA1 HSP90AA4P IDE IDH1 IFNG INPP5E
ITGA10 ITPR1 KLRC1 KLRC4 LAMB1 LCLAT1 LTA LTBP1 MAP3K14 MAPK8 NECTIN4 NFATC1 NFKBIA NLRC4 NTN1 OR10J5 OSMR PAK5 PDE6A PDGFC PIK3C3 PIK3CG PIK3R2 POLR2C PRKCB
PRKCD PRKX PRKY PROC PTCH1 PTK2B RAB11A RALB RAP1A RPS3A SDHA SERPINE1 SGCD SLC9A6 SOCS3 SPHK2 SRC STAT5A STING1 TAS2R19 TAS2R20 TAS2R30 TAS2R31 TAS2R33 TAS2R36
TAS2R43 TAS2R45 TAS2R46 TAS2R50 TCF7L1 TGFB3 THBS2 TOMM40 TP53 TRAF5 TRAF6 UBE2N UBE2NL UGT2A1 UGT2B10 UGT2B11 UGT2B15 UGT2B17 UGT2B28 UGT2B4 UGT2B7 VDAC3
